Organism: Homo sapiens
Source: Enrichr library Jensen DISEASES Curated 2025
Set type: genes associated with a disease
Resource: http://diseases.jensenlab.org/

Genes (73):
- CCDC28B (coiled-coil domain containing 28B)
- LIPE (lipase E, hormone sensitive type)
- ADIPOQ (adiponectin, C1Q and collagen domain containing)
- MRAP2 (melanocortin 2 receptor accessory protein 2)
- CEP19 (centrosomal protein 19)
- LEP (leptin)
- PHEX (phosphate regulating endopeptidase X-linked)
- NR0B2 (nuclear receptor subfamily 0 group B member 2)
- ALMS1 (ALMS1 centrosome and basal body associated protein)
- FTO (FTO alpha-ketoglutarate dependent dioxygenase)
- TRIM32 (tripartite motif containing 32)
- BBS12 (Bardet-Biedl syndrome 12)
- GNAS (GNAS complex locus)
- BBIP1 (BBSome interacting protein 1)
- IFT172 (intraflagellar transport 172)
- MKKS (MKKS centrosomal shuttling protein)
- LZTFL1 (leucine zipper transcription factor like 1)
- CNR1 (cannabinoid receptor 1)
- SLC34A3 (solute carrier family 34 member 3)
- PPARG (peroxisome proliferator activated receptor gamma)
- DYRK1B (dual specificity tyrosine phosphorylation regulated kinase 1B)
- CELA2A (chymotrypsin like elastase 2A)
- LEPR (leptin receptor)
- SDCCAG8 (SHH signaling and ciliogenesis regulator SDCCAG8)
- IFT27 (intraflagellar transport 27)
- ADRB3 (adrenoceptor beta 3)
- AFF4 (ALF transcription elongation factor 4)
- ENPP1 (ectonucleotide pyrophosphatase/phosphodiesterase 1)
- PCSK1 (proprotein convertase subtilisin/kexin type 1)
- BBS9 (Bardet-Biedl syndrome 9)
- GALNT3 (polypeptide N-acetylgalactosaminyltransferase 3)
- EIF2S3 (eukaryotic translation initiation factor 2 subunit gamma)
- AGRP (agouti related neuropeptide)
- TUB (TUB bipartite transcription factor)
- UCP1 (uncoupling protein 1)
- BBS2 (Bardet-Biedl syndrome 2)
- LAS1L (LAS1 like ribosome biogenesis factor)
- TTC21B (tetratricopeptide repeat domain 21B)
- MAGEL2 (MAGE family member L2)
- KIDINS220 (kinase D interacting substrate 220)
- TMEM67 (transmembrane protein 67)
- BBS7 (Bardet-Biedl syndrome 7)
- KIF7 (kinesin family member 7)
- HDAC8 (histone deacetylase 8)
- WDPCP (WD repeat containing planar cell polarity effector)
- ASIP (agouti signaling protein)
- KL (klotho)
- ENPP2 (ectonucleotide pyrophosphatase/phosphodiesterase 2)
- MKS1 (MKS transition zone complex subunit 1)
- CPE (carboxypeptidase E)
- ADCY3 (adenylate cyclase 3)
- PNPLA3 (patatin like domain 3, 1-acylglycerol-3-phosphate O-acyltransferase)
- NTRK2 (neurotrophic receptor tyrosine kinase 2)
- BBS4 (Bardet-Biedl syndrome 4)
- BBS5 (Bardet-Biedl syndrome 5)
- BBS1 (Bardet-Biedl syndrome 1)
- RETN (resistin)
- CLCN5 (Cl-/H+ antiporter 5)
- CP (ceruloplasmin)
- DMP1 (dentin matrix acidic phosphoprotein 1)
- POMC (proopiomelanocortin)
- ARL6 (ARF like GTPase 6)
- IFT74 (intraflagellar transport 74)
- MC4R (melanocortin 4 receptor)
- UCP3 (uncoupling protein 3)
- VPS13B (vacuolar protein sorting 13 homolog B)
- BBS10 (Bardet-Biedl syndrome 10)
- CARTPT (CART prepropeptide)
- CEP290 (centrosomal protein 290)
- TTC8 (tetratricopeptide repeat domain 8)
- INPP5E (inositol polyphosphate-5-phosphatase E)
- SLC6A14 (solute carrier family 6 member 14)
- FGF23 (fibroblast growth factor 23)

Set: ACQUIRED METABOLIC DISEASE
